Organism: Homo sapiens
Source: Harmonizome dataset DGIdb Drug Targets 2026
Set type: drug
Association: protein-drug associations by data aggregation and curation
Measurement: association by data aggregation

Genes (16):
- UBA2 (ubiquitin like modifier activating enzyme 2)
- SAE1 (SUMO1 activating enzyme subunit 1)
- SLC2A1 (solute carrier family 2 member 1)
- JUN (Jun proto-oncogene, AP-1 transcription factor subunit)
- L3MBTL1 (L3MBTL histone methyl-lysine binding protein 1)
- TDP1 (tyrosyl-DNA phosphodiesterase 1)
- BLM (BLM RecQ like helicase)
- KAT2A (lysine acetyltransferase 2A)
- RECQL (RecQ like helicase)
- APEX1 (apurinic/apyrimidinic endodeoxyribonuclease 1)
- POLB (DNA polymerase beta)
- POLK (DNA polymerase kappa)
- BAZ2B (bromodomain adjacent to zinc finger domain 2B)
- HSD17B10 (hydroxysteroid 17-beta dehydrogenase 10)
- NFE2L2 (NFE2 like bZIP transcription factor 2)
- EHMT2 (euchromatic histone lysine methyltransferase 2)

Gene set: THIOCTIC ACID
Link: https://dgidb.org/results?searchType=drug&searchTerms=THIOCTIC ACID
